calcium ion binding
Pseudomonas aeruginosa PAO1, Gene Ontology annotations

Binding to a calcium ion (Ca2+).

Identifier: GO:0005509
Parent terms: is a metal ion binding
Aspect: molecular function
Evidence codes: IDA direct assay; IEA electronic annotation; ISS sequence or structural similarity

Genes annotated directly (1):
- pilY1 (type 4 fimbrial biogenesis protein PilY1): enables, ISS

Genes annotated directly: enables, IEA (6):
aprA, exaA, nosZ, oprF, PA4107, PA4368

Complexes and other annotated entities (1):
- Fucose-binding lectin II complex: enables, IDA PMID:17540045
